Module: M14.12 Cell cycle
Species: Homo sapiens
Database: BloodGen3 blood transcription modules
Module aggregate: A1
Method: co-expression across 16 blood transcriptome conditions

Genes (26):
- HS.20255
- KIFAP3 (kinesin associated protein 3)
- PAICS (phosphoribosylaminoimidazole carboxylase and phosphoribosylaminoimidazolesuccinocarboxamide synthase)
- PKIA (cAMP-dependent protein kinase inhibitor alpha)
- PARP3 (poly(ADP-ribose) polymerase family member 3)
- KIF20B (kinesin family member 20B)
- COQ10A (coenzyme Q10A)
- MAF (MAF bZIP transcription factor)
- TIMM9 (translocase of inner mitochondrial membrane 9)
- TMEM134 (transmembrane protein 134)
- MEF2C (myocyte enhancer factor 2C)
- HACD3 (3-hydroxyacyl-CoA dehydratase 3)
- LOC93622
- ASCC3 (activating signal cointegrator 1 complex subunit 3)
- RXYLT1 (ribitol xylosyltransferase 1)
- COX10 (cytochrome c oxidase assembly factor heme A:farnesyltransferase COX10)
- SRP72 (signal recognition particle 72)
- DNPH1 (2'-deoxynucleoside 5'-phosphate N-hydrolase 1)
- ALG8 (ALG8 alpha-1,3-glucosyltransferase)
- MPRIP (myosin phosphatase Rho interacting protein)
- MTSS1 (MTSS I-BAR domain containing 1)
- TAMM41 (TAM41 mitochondrial translocator assembly and maintenance homolog)
- LDLRAP1 (low density lipoprotein receptor adaptor protein 1)
- NAGPA (N-acetylglucosamine-1-phosphodiester alpha-N-acetylglucosaminidase)
- AFG3L2 (AFG3 like matrix AAA peptidase subunit 2)
- TRIT1 (tRNA isopentenyltransferase 1)
